# branchiooculofacial syndrome

Organism: Homo sapiens
Source: Rat Genome Database disease ontology annotations
Evidence codes: IAGP association of genotype and phenotype

A syndrome that is characterized by low birth weight and growth retardation, bilateral branchial clefts.

Genes annotated directly (2):
- EYA1 (EYA transcriptional coactivator and phosphatase 1): IAGP from ClinVar PMID:30655312
- TFAP2A (transcription factor AP-2 alpha): IAGP from ClinVar; IAGP from OMIM; IAGP from ClinVar PMID:21204207; 3 more

Identifier: DOID:0050691
Synonyms: BOFS; BOF syndrome; branchial clefts with characteristic facies, growth retardation, imperforate nasolacrimal duct, and premature aging; branchio oculo facial syndrome; hemangiomatous branchial clefts lip pseudocleft syndrome; lip pseudocleft hemangiomatous branchial cyst syndrome
Parent terms: is a autosomal dominant disease; is a syndrome; is a Multiple Abnormalities
